Disease: Schnyder corneal dystrophy
Species: Xenopus tropicalis
Database: Alliance of Genome Resources disease annotations
Description: A stromal dystrophy that is characterized by abnormal deposition of cholesterol and phospholipids in the cornea and that has material basis in heterozygous mutation in the UBAID1 gene on chromosome 1p36.
Identifier: DOID:0060456
Synonyms: corneal dystrophy crystalline of Schnyder; crystalline stromal dystrophy; hereditary crystalline stromal dystrophy of Schnyder; SCCD; Schnyder crystalline corneal dystrophy
Parent terms: is a autosomal dominant disease; is a stromal dystrophy
Evidence codes: IEA electronic annotation

Associated genes (1):
- ubiad1 (UbiA prenyltransferase domain containing 1): implicated via orthology, IEA based on UBIAD1 (Hsa), Ubiad1 (Mmu)
